Curated Gene Ontology annotations of one organism
Evidence codes: EXP inferred from experiment; IDA direct assay; IEP expression pattern; IGI genetic interaction; IMP mutant phenotype; IPI physical interaction; ISO sequence orthology

NAD+ catabolic process (biological process, GO:0019677)
- BRADI_1g24377v3 (Probable 2' cyclic ADP-D-ribose synthase BdTIR): involved in, IDA PMID:31439793

cold acclimation (biological process, GO:0009631)
- VRN1 (Protein VERNALIZATION 1): acts upstream of or within negative effect, IMP PMID:28690631

inflorescence development (biological process, GO:0010229)
- LOC100846351 (AP2/ERF domain-containing protein): involved in, IMP PMID:23355632

lignin biosynthetic process (biological process, GO:0009809)
- CAD5 (cinnamyl-alcohol dehydrogenase): involved in, ISO PMID:23028019
- LOC100845223 (cinnamyl-alcohol dehydrogenase): involved in, ISO PMID:23028019

negative regulation of gene expression, epigenetic (biological process, GO:0045814)
- RVR1 (Protein REPRESSOR OF VERNALIZATION 1): involved in, IMP PMID:28584114

negative regulation of vernalization response (biological process, GO:0010221)
- VRN1: involved in, IMP PMID:28584114

positive regulation of programmed cell death (biological process, GO:0043068)
- BRADI_1g24377v3: involved in, IDA PMID:31439793

positive regulation of secondary cell wall biogenesis (biological process, GO:1901348)
- SWN5 (NAC domain-containing protein): involved in, IMP PMID:23386682

positive regulation of vernalization response (biological process, GO:0010220)
- VRN1: involved in, IDA PMID:28690631; involved in, IMP PMID:28690631
- VRN2 (Protein VERNALIZATION 2): involved in, IDA PMID:28690631
- VRN3 (Protein VERNALIZATION 3): involved in, IDA PMID:28690631
- RVR1: involved in, IMP PMID:28584114

regulation of long-day photoperiodism, flowering (biological process, GO:0048586)
- LOC100822621 (GIGANTEA C-terminal domain-containing protein): involved in, IGI with UniProtKB:Q9SQI2 PMID:20012169

regulation of photoperiodism, flowering (biological process, GO:2000028)
- VRN1: acts upstream of or within, IMP PMID:28584114
- VRN3: involved in, IMP PMID:24285787
- FTL1 (Protein FLOWERING LOCUS T 1): involved in, IMP PMID:24285787
- RVR1: acts upstream of or within, IMP PMID:28584114

response to jasmonic acid stimulus involved in jasmonic acid and ethylene-dependent systemic resistance (biological process, GO:0032260)
- PIN1 (Serine proteinase inhibitor): involved in, IDA PMID:20565595

response to wounding (biological process, GO:0009611)
- PIN1: involved in, IDA PMID:20565595

unidimensional cell growth (biological process, GO:0009826)
- LOC100844546 (RNA helicase): involved in, IMP PMID:21457366

vernalization response (biological process, GO:0010048)
- VRN1: involved in, IEP PMID:28690631
- VRN2: involved in, IEP PMID:28690631
- VRN3: involved in, IEP PMID:28690631

nucleus (cellular component, GO:0005634)
- GI (Gigantea): part of, IDA PMID:20012169

22alpha-hydroxysteroid 23-monooxygenase activity (molecular function, GO:0102097)
- CYP90D2 (Cytochrome P450 90D2): enables, EXP PMID:32146811

3-oxo-5-alpha-steroid 4-dehydrogenase (NADP+) activity (molecular function, GO:0047751)
- DET2 (Protein DEETIOLATED 2): enables, EXP PMID:32146811

NAD+ nucleosidase activity (molecular function, GO:0003953)
- BRADI_1g24377v3: enables, IDA PMID:31439793

NADP+ nucleosidase activity (molecular function, GO:0050135)
- BRADI_1g24377v3: enables, IDA PMID:31439793

caffeate O-methyltransferase activity (molecular function, GO:0047763)
- LOC100838607 (Caffeic acid O-methyltransferase): enables, IDA PMID:23431288

cinnamyl-alcohol dehydrogenase activity (molecular function, GO:0045551)
- CAD5: enables, IDA PMID:23028019
- LOC100845223: enables, IDA PMID:23028019

identical protein binding (molecular function, GO:0042802)
- BRADI_2g00245v3 (Pentacotripeptide-repeat region of PRORP domain-containing protein): enables, IPI with UniProtKB:I1HB13 PMID:24186060

steroid 22S-hydroxylase activity (molecular function, GO:0160191)
- CYP90B1 (Steroid (22S)-hydroxylase): enables, EXP PMID:32146811

Organism: Brachypodium distachyon
